Organism: Homo sapiens
Source: Harmonizome
Protein domains predicted for gene products based on sequence similarity to known domain signatures

ASAH2, ASAH2B (Neutral/alkaline nonlysosomal ceramidase)
NAMPT (Nicotinamide phosphoribosyl transferase)
SOCS6 (Suppressor of cytokine signalling 6)
CASD1, CPED1, NXPE1, PCED1A, PCED1B (PC-Esterase)
CCDC85A, CCDC85B, CCDC85C (Protein of unknown function DUF2216, coiled-coil)
DHODH (Dihydroorotate dehydrogenase, conserved site)
VEGFC (CXCXC repeat)
GPLD1 (Phospholipase C/D)
AOX1, XDH (Molybdopterin dehydrogenase, FAD-binding)
F2R (Thrombin receptor)
CHRM3 (Muscarinic acetylcholine receptor M3)
CFTR (CFTR regulator domain)
CHDH (Glucose-methanol-choline oxidoreductase)
HARBI1 (Harbinger transposase-derived nuclease, animal)
UNG (Uracil-DNA glycosylase, active site)
SPATA7 (Spermatogenesis-associated protein 7)
MDM2, MDM4 (p53 negative regulator Mdm2/Mdm4)
KCNJ10 (Potassium channel, inwardly rectifying, Kir1.2)
KCTD9, SV2A, SV2B, SV2C (Pentapeptide repeat)
SUV39H1, SUV39H2 (Histone H3-K9 methyltransferase)
C3, C4A, C4B_2, C5 (Anaphylatoxin, complement system)
MAPT (Microtubule-associated protein Tau)
PFKFB1, PFKFB2, PFKFB3, PFKFB4 (6-phosphofructo-2-kinase)
LAP3, NPEPL1 (Peptidase M17, leucyl aminopeptidase, C-terminal)
MTO1 (GidA associated domain 3)
DPH5 (Tetrapyrrole methylase, subdomain 2)
FGF5 (Fibroblast growth factor 5)
ODAM (Odontogenic ameloblast-associated protein)
PHGDH (D-3-phosphoglycerate dehydrogenase)
CAGE1 (Cancer-associated gene protein 1)

Collection: InterPro Predicted Protein Domain Annotations
